Pygoscelis papua: curated Gene Ontology annotations
Source: UniProt-GOA
Evidence codes: IDA direct assay; ISS sequence or structural similarity

linoleic acid binding (molecular function, GO:0070539)
- FABP4 (Fatty acid-binding protein, adipocyte): enables, IDA PMID:26206084

long-chain fatty acid transmembrane transporter activity (molecular function, GO:0005324)
- FABP4: enables, ISS

oleic acid binding (molecular function, GO:0070538)
- FABP4: enables, IDA PMID:26206084

stearic acid binding (molecular function, GO:0070540)
- FABP4: enables, IDA PMID:26206084

cytoplasm (cellular component, GO:0005737)
- FABP5 (Fatty acid-binding protein 5): located in, ISS
- FABP4: located in, ISS

extracellular region (cellular component, GO:0005576)
- FABP5: located in, ISS

mitochondrial inner membrane (cellular component, GO:0005743)
- MT-CYB (Cytochrome b): located in, ISS

nucleus (cellular component, GO:0005634)
- FABP5: located in, ISS
- FABP4: located in, ISS

postsynaptic density (cellular component, GO:0014069)
- FABP5: located in, ISS

synapse (cellular component, GO:0045202)
- FABP5: located in, ISS

cellular response to linoleic acid (biological process, GO:0071399)
- FABP4: involved in, IDA PMID:26206084

long-chain fatty acid transport (biological process, GO:0015909)
- FABP4: involved in, ISS
